UNC93B3 (Homo sapiens): relations recorded in curated interaction databases

UNC93B3 interacts with UBC (BioGRID) [PMID 23314748].